microRNA set: ALKBH6
Species: Homo sapiens
Database: miEAA, NPInter mature

microRNAs (14):
hsa-miR-3196 hsa-miR-34c-3p hsa-miR-637 hsa-miR-485-3p hsa-miR-628-3p hsa-miR-26b-3p hsa-miR-449b-3p hsa-miR-135b-3p hsa-miR-612 hsa-miR-3180-3p hsa-miR-34a-3p hsa-miR-125a-3p hsa-miR-517-5p hsa-miR-449a
